# SULFANILAMIDE

Organism: Homo sapiens
Source: Probes & Drugs

Targets (22):
- CA15: biochemical pActivity 5.02
- CA2 (carbonic anhydrase 2): biochemical pActivity 6.62; cellular pActivity 5.26
- CA5A (carbonic anhydrase 5A): biochemical pActivity 4.5
- MTCA2: biochemical pActivity 4.53
- CAN2: biochemical pActivity 6.12
- MTCA1: biochemical pActivity 5.01
- NCE103: biochemical pActivity 5.12
- TSHR (thyroid stimulating hormone receptor): biochemical pActivity 6.0
- CA5B (carbonic anhydrase 5B): biochemical pActivity 5.44
- CA7 (carbonic anhydrase 7): biochemical pActivity 7.16
- FOLP: inhibitor; drug target
- CA: biochemical pActivity 6.44; cellular pActivity 6.44
- CA13 (carbonic anhydrase 13): biochemical pActivity 7.48
- CA4 (carbonic anhydrase 4): biochemical pActivity 5.01
- CA1 (carbonic anhydrase 1): biochemical pActivity 4.6
- CA9 (carbonic anhydrase 9): biochemical pActivity 6.53
- CA6 (carbonic anhydrase 6): biochemical pActivity 6.03
- 1272966: biochemical pActivity 6.06
- AGO2 (argonaute RISC catalytic component 2): biochemical pActivity 4.77
- CA14 (carbonic anhydrase 14): biochemical pActivity 5.27
- CA12 (carbonic anhydrase 12): biochemical pActivity 7.43
- CYNT: biochemical pActivity 6.36
